Gene set: thromboembolic
Species: Homo sapiens
Database: Harmonizome dataset GeneRIF Biological Term Annotations
Set type: biological term
Association: gene-biological term associations from literature-supported statements describing functions of genes
Measurement: association by literature curation

Genes (30):
- BMPR2 (bone morphogenetic protein receptor type 2)
- CD40LG (CD40 ligand)
- CFH (complement factor H)
- CRP (C-reactive protein)
- CYP2C9 (cytochrome P450 family 2 subfamily C member 9)
- EDN1 (endothelin 1)
- EGFR (epidermal growth factor receptor)
- F2 (coagulation factor II, thrombin)
- F3 (coagulation factor III, tissue factor)
- F5 (coagulation factor V)
- F7 (coagulation factor VII)
- FGA (fibrinogen alpha chain)
- FGB (fibrinogen beta chain)
- GPX3 (glutathione peroxidase 3)
- HABP2 (hyaluronan binding protein 2)
- HLA-A (major histocompatibility complex, class I, A)
- MIRLET7B (microRNA let-7b)
- MTHFR (methylenetetrahydrofolate reductase)
- NFKB1 (nuclear factor kappa B subunit 1)
- NPPB (natriuretic peptide B)
- P2RY1 (purinergic receptor P2Y1)
- P2RY12 (purinergic receptor P2Y12)
- PROZ (protein Z, vitamin K dependent plasma glycoprotein)
- PTGIS (prostaglandin I2 synthase)
- SELP (selectin P)
- SERPINE1 (serpin family E member 1)
- TGFBR1 (transforming growth factor beta receptor 1)
- TNNI3 (troponin I3, cardiac type)
- VCAM1 (vascular cell adhesion molecule 1)
- VKORC1 (vitamin K epoxide reductase complex subunit 1)
